BTN3A2 (Homo sapiens): relations recorded in curated interaction databases

BTN3A2 interacts with ATP5MC1 (IntAct/BioGRID) [PMID 26186194, 28514442, 33961781]; BTN3A1 (IntAct/BioGRID) [PMID 26186194, 28514442, 29339503, 33961781]; BTN3A3 (IntAct/BioGRID) [PMID 26186194, 28514442, 33961781]; BTNL9 (BioGRID) [PMID 33961781]; CA9 (BioGRID) [PMID 28692057]; CCDC68 (IntAct/BioGRID) [PMID 28514442, 33961781]; CDC42 (BioGRID) [PMID 31871319]; CLDN2 (IntAct/BioGRID) [PMID 32296183]; KRAS (BioGRID) [PMID 34079125]; NSF (BioGRID) [PMID 33961781]; ODR4 (BioGRID) [PMID 33961781]; ONECUT1 (BIND) [PMID 14988562]; OPTN (IntAct) [PMID 32814053]; OTULINL (BioGRID) [PMID 31056421]; PEX13 (IntAct/BioGRID) [PMID 26186194, 28514442, 33961781]; RAB35 (BioGRID) [PMID 33961781]; RHOA (BioGRID) [PMID 31871319]; RHOF (BioGRID) [PMID 31871319]; RIGI (BioGRID) [PMID 32513696]; SLC39A11 (BioGRID) [PMID 33961781]; TAF1 (BIND) [PMID 12808131]; TGOLN2 (BioGRID) [PMID 35696571]; TMEM245 (IntAct/BioGRID) [PMID 28514442]; TOP3B (BioGRID) [PMID 35748872]; UFSP2 (BioGRID) [PMID 33961781].